CYTH2 (Homo sapiens): relations recorded in curated interaction databases

CYTH2 interacts with ADORA2A (IntAct/BioGRID/HPRD) [PMID 16027149]; ALDOA (BioGRID) [PMID 21307348]; APC (IntAct/BioGRID) [PMID 20936779]; APEX1 (BioGRID) [PMID 28986522]; AR (BIND) [PMID 16137620]; ARF1 (IntAct/DIP/BioGRID/HPRD) [PMID 9417041, 10198630, 14654833, 17563369]; ARF6 (BIND/IntAct/DIP/BioGRID/HPRD) [PMID 9417041, 14654833, 17167487, 17846866, 18094045, 27265506]; ARFGAP1 (HPRD) [PMID 9476900]; ARL4A (BioGRID) [PMID 17804820]; ARL4D (BioGRID) [PMID 17804820]; ARRB1 (BioGRID/HPRD) [PMID 11533043]; ARRB2 (BioGRID/HPRD) [PMID 11533043]; ATF2 (BIND) [PMID 15546613]; ATP5IF1 (BioGRID) [PMID 33961781]; ATP6V0A1 (BioGRID) [PMID 21307348]; ATP6V0A2 (IntAct/BioGRID/HPRD) [PMID 16415858, 21307348]; ATP6V0A4 (BioGRID) [PMID 21307348]; BLVRA (BIND) [PMID 16137620]; CARM1 (BIND) [PMID 16137620]; CCDC120 (IntAct/BioGRID/HPRD) [PMID 16189514, 25416956, 28514442, 29892012, 32296183, 33961781]; CCDC40 (IntAct/BioGRID) [PMID 28514442, 33961781]; CDC6 (BIND) [PMID 16109380]; CLDN11 (BIND) [PMID 15924147]; CNKSR1 (IntAct/BioGRID) [PMID 28514442, 32296183, 33961781]; CREBBP (BIND) [PMID 15829968].
CYTH2 interacts with CTNNB1 (BIND) [PMID 15829968]; CUX1 (HPRD) [PMID 12052827]; CYTH1 (BioGRID) [PMID 33961781]; CYTH3 (DIP) [PMID 17167487]; CYTIP (IntAct/BioGRID/HPRD) [PMID 12606567, 26186194, 28514442, 33961781]; DOCK1 (BioGRID) [PMID 20016009]; E2F4 (BIND) [PMID 11799067, 15525513, 15782160]; EP300 (BIND) [PMID 16137620]; FOSL2 (IntAct/BioGRID) [PMID 26186194, 28514442, 33961781]; GGA3 (BioGRID) [PMID 17804820]; GNAQ (BioGRID) [PMID 16650966]; GRB2 (IntAct) [PMID 17474147]; GRM1 (HPRD) [PMID 11850456]; HMGA1 (BIND) [PMID 15924147]; HNF4A (BIND) [PMID 14988562]; INAVA (IntAct/BioGRID) [PMID 28514442, 29420262, 30355448, 33961781]; INSR (IntAct/DIP) [PMID 17167487]; IPCEF1 (IntAct/BioGRID/HPRD) [PMID 12920129, 28514442, 32296183, 33961781]; IRS1 (IntAct/DIP) [PMID 17167487]; ITGB2 (HPRD) [PMID 8706128]; JUN (BIND) [PMID 15546613]; KAT5 (BIND) [PMID 15829968]; KCNE3 (BioGRID) [PMID 33961781]; MAPK6 (IntAct/BioGRID) [PMID 21900206]; MAX (BIND) [PMID 12808131].
CYTH2 interacts with MBD3 (BIND) [PMID 14633992]; MCM5 (BIND) [PMID 16109380]; MECP2 (BIND) [PMID 14633992]; MED1 (BIND) [PMID 16137620]; MTMR7 (BioGRID) [PMID 27432908]; MYC (BIND) [PMID 12808131]; MYD88 (IntAct/DIP/BioGRID) [PMID 23143332]; NCOA1 (BIND) [PMID 16137620]; NCOA2 (BIND) [PMID 16137620]; NCOA3 (BIND) [PMID 16137620]; ORC1 (BIND) [PMID 16109380]; ORC2 (BIND) [PMID 15910003, 16109380]; ORC4 (BIND) [PMID 16109380]; PIK3CA (BioGRID) [PMID 21041639]; PNPLA2 (BioGRID) [PMID 21789191]; POLR2A (BIND) [PMID 15899964]; PRKCA (HPRD) [PMID 10531036]; PRKCB (HPRD) [PMID 10531036]; PRKCG (HPRD) [PMID 10531036]; PYCR3 (BioGRID) [PMID 33961781]; RBL2 (BIND) [PMID 15525513]; RIGI (BioGRID) [PMID 32513696]; RUVBL1 (BIND) [PMID 15829968]; SERPINB13 (BIND) [PMID 15829968]; SFN (IntAct/BioGRID) [PMID 15778465].
CYTH2 interacts with SP1 (BIND) [PMID 15838506]; STRIP2 (BioGRID) [PMID 33961781]; TAF1 (BIND) [PMID 12808131, 15899964, 15988478]; TAMALIN (HPRD) [PMID 11850456]; TAX1BP3 (BioGRID) [PMID 33961781]; TBP (BIND) [PMID 16137620]; TCIRG1 (BioGRID) [PMID 21307348]; TP53 (BIND) [PMID 16009130]; TP73 (BIND) [PMID 15893728]; TRIM23 (BioGRID/HPRD) [PMID 10748148]; VAC14 (BioGRID) [PMID 33961781]; XRCC5 (BIND) [PMID 15910003]; YWHAH (IntAct/BioGRID) [PMID 28514442, 33961781]; ZNRD2 (BioGRID) [PMID 33961781].